RTP1 (Homo sapiens): relations recorded in MSigDB transcription factor motif sets

RTP1 has its expression controlled by DDIT3; LEF1; MAZ; MYOD1; POU6F1; RFX1; SPI1; TCF3; TFCP2.